Organism: Homo sapiens
Source: ChEA3 tissue library, lymphatic
Content: genes co-expressed with the factor in samples of this tissue

Co-expressed genes (300):
CEP126 CIMIP5 RP1-296G17.3 CTD-3105H18.14 CCNB3P1 LINC03042 MAEL RSPH3 RP11-617J18.1 MYT1L ZNF667 RIMS2 KCNH6 DPYSL5 GTF2IP11 CTD-2206N4.4 RP11-1016B18.1 SLC15A1 KLF2P4 FAXC FAM227A SLC36A2 CDIN1 PCDHGB6 MYO15A
NANOGP1 CDH7 RP11-74M13.4 ZNF426 SPATA31A7 CELF4 VWC2 TAS2R4 AC010287.1 SPATA2P1 CAVIN4 GRM6 ASB11 GRK7 LRRC10 RPL7P11 GVQW1 RP11-360O19.5 DPPA4 BNIPL MGAT4C SLC47A2 PCDHB12 RP11-762H8.2 RP11-389C8.1
HSPB9 LLNLF-187D8.1 SLC9A7P1 AMER2 HMGN2P3 TMEM215 PCSK2 RP11-2I17.1 ZNF90P3 RP11-44F14.1 ZNF599 RPH3A REPS1 PBOV1 PIP5KL1 MAP2 ASIC4 TEKT2 L1TD1 ATXN2 TTL NRBF2P5 POLR3DP1 THAP12P1 CABP7
FZD3 SPHAR PHB1P5 MC2R BEST2 NKAIN2 RP11-404F10.6 RPS2P48 AC021106.1 ZFP42 ELAVL3 NUFIP1P1 RP11-354K4.1 CNPY1 PSMA6P1 DPY19L2P1 RP11-203I2.2 RP11-64D22.1 CYP27C1 ZNF676 DPP10 ESRRG YBX1P1 RP11-369K16.1 RAC1P4
UNC79 RP1-179P9.3 PCDHB18P NACA2 PCNPP5 CEBPZOS RP11-234A1.1 RP11-301G23.1 SACK1F AC005477.1 SLITRK1 AC104131.1 XPOTP1 RP13-638C3.6 PSG1 AP000361.2 KCND2 RP11-886H22.1 KCNMB3P1 RPS3AP39 RP11-65E22.2 IGSF11 VTI1BP4 IRX2 SINHCAFP2
EZH2P1 LPO CICP9 SERINC4 ADAM11 ELOA3BP RP11-560B16.5 INSM1 USH1G SEZ6 CBLL2 BRAFP1 MSI1 HNRNPH1P3 FAM90A17 MTCO3P43 MTCO1P21 HMGB1P46 SALL3 RP11-796G6.1 RP11-249L21.4 ATOH1 TBC1D32 ADAM24P SHC1P1
DNAJB3P YWHAEP5 CCER2 RP3-481A17.1 AL356806.3 CDK5R2 RP11-568G20.2 SOD2P1 REXO1L6P OR4D9 LCTL SMIM18 USH2A RP11-552O4.2 RPL18AP15 GRXCR1 PCDH8 AC092568.1 BARHL1 NEUROD4 SNRPD2P1 ZNF859P DYNLL1P1 RP13-492C18.2 SPATA46
C2orf69P3 RP11-321E2.9 AKIRIN1P1 CUL4AP1 KCNJ18 YPEL5P3 VN1R69P CTC-575C13.4 RP11-272P10.3 UNCX RP11-321E2.8 FAM166AP2 KSR2 SAGE2P CLK2P1 AC009948.7 AL357140.1 UBE2V1P11 TCP10L3 RP11-447H19.2 AC136352.2 RP11-311D14.1 RP11-321E2.7 MTND5P8 RP11-551G24.3
OR4C13 LUZP4 AK4P6 RP11-20I20.1 MTND1P35 OR7C1 PKIB SGO1P1 CRIPTOP2 AC004022.8 CELF3 MTND3P22 RP1-136J15.5 SEZ6L PCLO C18orf63 RP1-99E18.2 SOX1 RPS3AP34 OSBPL9P2 EIF4BP2 RP5-837M10.1 MAST1 GAPDHP24 POU1F1
PTTG3P ADCYAP1 PSAPL1 KCTD9P3 CNTNAP5 RP4-792G4.3 MAPT FEM1A DUX4L32 HNRNPCP6 RP1-203P18.1 ACTL6B PAICSP4 RP11-25J3.2 KIRREL3 ZNF479 POU4F2 CYP2D8P SLC13A1 RAX RP11-713C19.2 CNKSR2 KLHL10 RP11-697H10.1 ZNF536
CNNM1 SHISAL2B TMEM253 YWHAZP4 SLC31A1P1 SPMAP2 RBFOX1 GTF2IRD1P1 CEACAMP11 HNRNPA1P15 TFAP2B GUSBP3 HMGB1P11 POU5F1P4 RP11-656G20.1 RP11-490K7.4 TRIM73 KCNQ2 RP11-666O2.4 ZIM2 BCRP7 AC016734.2 SEMA3E CCDC187 SKA2P1
RP4-614C10.1 ELOVL2 C3orf62 CD164L2 CTC-441N14.4 MSH4 RP1-4G17.5 RCOR2 SYT12 AC145141.1 SSX9P PANX3 ACAN FKBP9P1 AHCYP4 MTATP6P26 HEPACAM2 TPI1P1 RIC3 ZMAT4 AC004980.9 STK32A KRT18P20 HTR1F LRTM2

Transcription factor: TERF1 (telomeric repeat binding factor 1)
